# potassium channel inhibitor activity

Organism: Canis lupus familiaris
Source: Gene Ontology annotations
Aspect: molecular function
Evidence codes: IBA biological aspect of ancestor; IEA electronic annotation

Binds to and stops, prevents, or reduces the activity of a potassium channel.

Genes annotated directly (6):
- ENSA (endosulfine alpha): enables, IEA
- NEDD4 (NEDD4 E3 ubiquitin protein ligase): enables, IEA
- NEDD4L (NEDD4 like E3 ubiquitin protein ligase): enables, IEA
- WNK1 (WNK lysine deficient protein kinase 1): enables, IBA
- WNK2 (WNK lysine deficient protein kinase 2): enables, IBA
- WNK4 (WNK lysine deficient protein kinase 4): enables, IBA

Further genes annotated to more specific terms (1):
CAV1

Identifier: GO:0019870
Parent terms: is a ion channel inhibitor activity; is a potassium channel regulator activity
Child terms with annotated genes: inward rectifier potassium channel inhibitor activity (1)
